Relations of Homo sapiens MIR7705 in curated interaction databases, through Pathway Commons

MIR7705 interacts with TRIM25 (BioGRID) [PMID 29117863].